Disease: SPLIT-HAND/FOOT MALFORMATION 3
Species: Homo sapiens
Database: DisGeNET, all sources
UMLS: C1838652
Class: Disease or Syndrome

Score 0.3 or more (1):
- FBXW4 (F-box and WD repeat domain containing 4)

Score below 0.1, mostly text-mined (8):
RAC1, RPE65, UVRAG, TP63, BTRC, CKAP4, FBXO8, SUFU
